Gene set: BL5105 (BRF1)
Species: Homo sapiens
Database: Harmonizome dataset NURSA Protein Complexes
Set type: protein complex
Association: protein-protein complex associations by identification of protein in complex recovered using IP-MS
Measurement: protein complex by immuno-precipitation followed by mass spectrometry

Genes (75):
ACTG2, ADPRHL1, BRF1, C4B, CCDC17, CIBAR1, DCD, DDB1, DSP, EDN1, EEF1A2, EEF1G, ELAVL1, ENO1, FHL3, FLNA, FUBP1, FUBP3, GAPDH, GBF1, GNAS, GOLGA4, H2BC10, HNRNPAB, HNRNPC,
HNRNPCL1, HNRNPH1, HNRNPR, HNRNPU, HNRNPUL2, HRNR, HSP90AA1, HSP90AB1, HSPA1B, HSPA1L, HSPA2, HSPA5, HSPA6, HSPA8, HSPB1, HSPD1, HUWE1, ITGB6, LIMS2, LMNA, MAD1L1, MAN2C1, MAP6, MATR3, METTL14,
NF1, NUMA1, PKP3, RALY, RIF1, RTN4, SAR1A, SERPINC1, SOBP, SOX6, SPATA31H1, SSRP1, TARDBP, TBPL2, TOP2A, TPR, TRIM21, TRIM39, TUBA3E, TUBB, TUBB2A, TUBB4B, TUBB6, UBA52, VIM
